# spermatogenic failure 49

Organism: Xenopus laevis
Source: Alliance of Genome Resources disease annotations
Evidence codes: IEA electronic annotation

A spermatogenic failure characterized by multiple morphologic abnormalities of the sperm flagella resulting in markedly reduced or no progressive motility that has material basis in homozygous or compound heterozygous mutation in the CFAP58 gene on chromosome 10q25.1.

Associated genes (1):
- cfap58.L (cilia and flagella associated protein 58 L homeolog): implicated via orthology, IEA based on CFAP58 (Hsa)

Identifier: DOID:0112271
Synonyms: CFAP58-RELATED DISORDER; SPGF49
Parent terms: is a autosomal recessive disease; is a spermatogenic failure
